Transcription factor: MAZ (MYC associated zinc finger protein) (part 1 of 5)
Species: Homo sapiens
Database: TFLink, small- and large-scale evidence

Targets (15259):
SACS, SGTA, MGST1, LILRA4, KIRREL1, MAPK15, PIGL, CRY2, USP37, EIF4ENIF1, KIF14, PGF, UBE2E1, NSMF, TRAF1, RSPH4A, BTRC, PLCXD2, ITGA10, PLPP1, PCDHGB3, P3H3, CD37, TECR, CERS2,
DXO, PEX14, LMO2, ZNF485, SPIRE1, DPYSL4, MAPK12, FRAT1, ZCCHC9, PHB2, ADRB1, RNASEH1, ENAM, ADNP2, TMEM39B, MYO15A, UBXN4, EXOC3L1, EPS15, RAB8A, ATP2A2, ABHD5, CRACR2B, GDPD5, MAB21L4,
METTL22, HPRT1, OSBPL1A, PRELID1, TAF5L, BMP7, PGGHG, NALCN, MBNL1, EFR3B, KIF16B, TAF1B, SYCE1L, ZNF747, CCDC171, GNB1L, MLLT1, HAX1, UQCRQ, MPP1, ATP7A, UTS2B, TMEM200C, INTS7, TC2N,
MUL1, IQGAP2, CMSS1, AHI1, SC5D, NR1H3, FOXO3, CCBE1, PABIR1, LIMD1, ASPG, WSCD2, YARS1, FBL, ATF4, ANKRA2, MTIF2, BRD1, HLA-A, PEAR1, COL5A3, ZBTB7A, TTL, PTDSS1, FGFR4,
LYLDT1, ZNF267, RNF25, RSPH6A, SEC61B, ATP6V0A4, BPNT2, RBM12B, TXN2, NT5DC1, GP2, NDRG3, SCAI, SLC43A3, ZFHX4, SULT2B1, SACK1F, POLR1A, COG8, INVS, C1orf141, NECAP2, TRPT1, WIPI1, CLIP2,
CDKL1, NLGN2, DMXL1, APBB1, VCPIP1, DNMT1, NEFL, ZNF641, TICAM1, SUDS3, FIP1L1, ZNF365, CDK7, UFD1, CUL9, ZDHHC24, GPR62, CEMIP2, CDIPT, CHN2, SDC3, LRRC8A, KDM5D, SIL1, ZNF669,
DNAJC13, KCTD11, RNASE8, BOC, SERINC5, UNC5CL, PLSCR4, MRAP, RNF43, HTATIP2, ZNF580, KRR1, DOCK10, PRR14, C17orf67, SLC22A5, SPRYD3, CIMAP1C, TNFSF9, ZDHHC12, MMS22L, TXNRD1, EMC2, C1S, EMC7,
KIF5C, MAGEH1, RAD1, CSNK1G3, DUOXA1, IL17D, ABCC10, RTN3, MLPH, SF3A1, SULT1C2, SP110, TSPAN18, STING1, FAM120B, ZSCAN30, C11orf21, SRF, DUS4L, SPMIP11, MKKS, ABCC5, LRRC49, ARG2, PDLIM7,
MOB3C, NUP62CL, COL1A2, MAP4, ZSCAN31, NUCB1, GPR75, FCF1, TMEM43, TPPP2, PPP1R3G, C16orf86, SKIC2, H2AZ1, PLSCR2, ENTREP3, SLC5A7, UBE2Q2, NANOG, RAB5IF, TMEM68, FYCO1, MPRIP, RAD51AP1, AKNA,
FKBP7, TNFRSF13B, UNC50, CEBPG, SNPH, MRS2, RANBP3L, CPLX3, ADSS2, LY9, RNF38, RPL26, AIFM2, FAF1, AFAP1L2, LRRC42, PEAK3, BET1L, RAB37, GRAMD1B, MANBAL, WIZ, XRCC4, PVALB, GPC6,
PGM3, GOPC, ARL2, GRIN1, DCAF6, RPS12, ANKFY1, PSMD14, RCHY1, POLE, STUM, ATP13A1, SLC35G1, UTP3, KIAA1549L, CCDC43, NOX3, ZNF442, TMC8, ANTXRL, YWHAE, URB2, RAB27A, SMIM10L2B, ZFP91-CNTF,
CHMP1B, CACNG6, OPTC, INPP5K, CRYBA1, LXN, CDNF, DNLZ, CENPA, ADAM32, PLEKHA6, PPARG, PEX19, MRPL39, MYOM2, UNC13B, CYRIA, HNRNPUL1, CA9, SNTG1, CSTF1, CLCN2, POLR3D, NAP1L1, STAC,
CCKBR, ENTREP2, SYSRN, NCLN, RASSF4, SP140, PDGFD, RPL31, SMIM23, MVK, LAMB3, STYXL2, ADGRA2, ASCL1, ECM1, AP3D1, DLL1, TAF11, EZH2, AHCYL2, PNPLA8, LCOR, KIF3A, DRC12, SEPTIN8,
PCDHAC2, RNH1, TMEM18, GH2, BRD2, ZNF169, WDFY2, DGKI, COIL, DNAJC10, RAD21, ELOVL6, TYW3, RSAD2, ANKRD54, SYNGR1, LOC100505841, NSUN2, RALY, KMT5C, NEURL1, ADRA2B, GCM1, SLC39A2, VMA21,
ASNS, RMI2, KRABD4, STPG3, PRDM6, GINS3, SLC35A2, CARD19, HK2, FAM135B, CCDC91, IFI16, JHY, HAUS7, KNL1, CCS, GHRH, MYORG, IL17C, PRRT4, SNX31, ZC3H11D, GPR85, SFRP5, AZIN2,
OXTR, ZFAND2A, NEDD9, SCRN1, ZNF763, PEX11G, CNOT3, KLHL22, RBBP5, IGHD6-19, GRK5, DQX1, SMPDL3B, CLPB, WHAMM, KCTD14, ENTPD6, KCNN1, SLC16A11, RIN3, ZNF280B, USP35, SUOX, RAP2C, WDFY1,
OSMR, ZNF682, SLC31A1, ZNF174, PPIF, RRAGC, PELO, KANK1, TOMM34, NHSL3, BRIP1, TRAPPC6B, NXPH4, IFT22, RHBDD2, KPNA6, RPL17-C18orf32, NT5C, SRSF6, ZNF213, CMTR1, RHEBL1, ZNF335, BBS9, F2RL1,
GNAI2, MCOLN3, C8orf34, HNRNPA0, LOXL1, GNE, PIK3C2B, KISS1, CIRBP, NOL11, APOBEC2, SLC26A7, RBX1, KLHL13, SPPL2A, SEMA3E, PDXDC1, ATXN3, ARL5A, TNFAIP2, EPM2AIP1, SLC30A7, SNU13, SPX, GVQW1,
MAX, LAMB4, RBP1, PCSK7, ZBTB17, ASDURF, MBD3, NECTIN4, DNAH6, POLD4, WWC2, YPEL3, TARS3, PHF24, STYXL1, NCKAP1, DNAH3, NKIRAS1, RC3H1, METTL8, EIF4A1, PPP2R2A, TMX3, PTGIR, ARRDC5,
APBB2, KANK4, SH3BP2, GMEB1, CENPV, CREBBP, TNFRSF1B, MIMS1, OSBPL3, DSCR4, MRPS25, PITPNA, ACTB, PAX3, ASPHD1, KCNC4, HEATR1, RBM18, GOT1, SNRPD2, PCM1, DLG3, TSHR, ELP1, FKRP,
PRSS16, DNAJC25-GNG10, ZNF583, WDR53, TPI1, HSPA1A, SLC38A6, PPFIA1, BUD31, OXSR1, SLC38A9, KCNB1, CRTC1, MAP7D1, ZWILCH, RRP15, IZUMO1R, LBX1, VAPB, PDCD1LG2, CCT7, SLC22A15, DNMT3B, NPNT, CLDN7,
CTDSPL2, STX3, OAS1, TRABD2A, WDR55, LCN2, PON3, CA2, ACBD7, SHOX, GPAT3, UBLCP1, CNEP1R1, ACTN1, ACOT8, CCDC90B, SLC66A3, AKAP1, ATP11C, SPOCD1, DMRT1, SELENOW, FASTKD3, SLAMF9, TPM4,
WIPF3, SLC6A13, PHF21B, CAND2, ZNF33A, PAK1, NACA, SOS2, TIGD1, MRPL18, PAMR1, CCDC107, FRMD4A, COL17A1, SIAH1, ZNF107, HCFC1R1, NECAP1, PJVK, DCAF12, POU6F2, SINHCAF, CD4, MPDZ, CAAP1,
CYBC1, KCNAB3, TMEM250, DIABLO, PDZD9, NTN3, LILRA1, ZNF397, TMEM144, RIPPLY1, KMT2A, MTRES1, HAVCR2, FBXO15, FECH, SCGB1D2, SLC25A6, MARK3, COMMD10, WDFY3, NPAS1, DNAH12, TCEAL2, ERLN, EBNA1BP2,
BRD3, TMX2, TEX2, MRPL27, MRPL44, CEP20, GLB1L2, ZNF25, CIRSR, ZNF256, FZD8, MOSMO, LYSMD2, PRR3, GTSF1, PTPRK, MCPH1, ZNF345, ARL13B, ZNF467, COL7A1, PGAP1, TECPR2, RPL23, ATF7-NPFF,
MRPL54, ZNF600, KDM6B, SCARB2, ACTR1A, STAG2, HOXB7, SAG, MAPK11, ARHGAP4, KLHL20, KCNJ4, CDH17, RARG, PSIP1, CEACAM5, MGME1, CCDC125, MYO5B, C1orf52, COL4A5, ZNF45, CENPS-CORT, TEX10, IL27RA,
HADH, SLC44A2, KCTD8, MTERF2, TGFBI, MEGF10, HARS2, TTC33, BDKRB2, CIZ1, NUSAP1, KIF11, UBE2G1, PTPN9, FAIM, CAPN1, HOXA1, S100A6, RNF187, DIAPH1, SSH3, TMPRSS3, SLAIN1, AGBL1, CBLN2,
KCNIP1, MADD, MSS51, PTP4A2, ZNF561, ZBTB5, NT5E, MTFR2, RAB3C, NCKAP1L, MAP9, C6orf120, PIGU, BBS4, BTBD18, PTPDC1, COX8A, NDUFB4, RAB11FIP5, RPUSD2, ZNF229, ZNF516, SERPIND1, HINT2, USP42,
NFYC, P3R3URF, SDHAF3, C10orf143, LARGE2, MYO16, APOC1, CACNG4, RRAGD, VPS18, SKOR1, ATAD2, PPP1CA, RANBP6, ARL2-SNX15, ARID5B, FAM3D, TMEM190, SERPINB9, UBXN8, DUSP28, EYA4, DYSF, MRPL37, LRBA,
ZNF689, CDH10, SRP19, PRSS27, DIDO1, SULF1, TTC6, MME, ZNF3, LDHC, STRA6, BCKDK, MGAT3, PPP1R12B, NLRP10, TREX2, TNS4, SRM, DOP1B, EME1, C2orf72, ISOC1, TMEM91, MRPS17, SGPP1,
ASAP2, NALF2, SLC6A11, PABPN1, CCN1, TNPO2, ITGAL, GAS2L1, ATL2, JAZF1, ALMS1, FRMPD4, ZNF723, RBMS1, YBX2, RPS8, COA3, NECAB2, QPCTL, ADCK5, FAM149A, ZNF84, MESP1, GALNT6, DMAC2,
DDX21, CBLC, OPHN1, GPR158, GLYATL1, RNF135, ALDH1B1, KIF21B, KLK8, ADI1, LEPR, P3H1, PGA5, SFT2D2, SDHA, PYCR3, FGD3, DNAJC18, IRF2, TBCA, KIF13A, RASGEF1B, CRYGC, ZNF780A, LILRB3,
CLCN4, RDH14, NAPEPLD, BZW1, VCF1, PMEL, GPER1, UBE2L5, PSME2, TMEM108, MT1F, HMGXB4, POM121, ZNF512B, PDGFB, CFAP57, USP4, PCBD2, SOX12, SLCO5A1, FGGY, RNF208, ATP5MC1, LY75, ARV1,
RPN1, ARHGEF38, IRF3, GNG5, EFCAB6, ZNF20, H2BC1, TASOR, CCDC74A, FGFR2, ARIH1, LRFN2, PRDM10, KIAA0232, GLI2, C22orf39, LRRC2, HSD17B7, PIK3CA, KCNH5, TP53BP2, PLXDC1, VWA3B, WNT9A, DRD2,
SPINDOC, BCL11B, WDR3, CHP2, BAIAP3, NAA50, SVEP1, NBL1, PLXNB2, CPNE5, MED30, ME1, TP53I11, SDHC, CRELD2, FAM78B, TCOF1, CCDC34, HNRNPC, HOXB4, NFU1, MORC4, FXN, KLHL14, SFXN3,
DNAJC4, PDE4A, MAP3K12, QTRT2, PAGR1, H4C7, PYCR1, EDRF1, IGF2R, ZNF544, MOGAT3, PES1, KLHL30, ZNF337, TIPRL, HEXA, NPR2, EGLN3, RBAK, SPI1, TTLL12, CLSTN3, CNR1, CD44, KCTD1,
BAG6, ESRRA, EIF2S2, TRPM8, SLC35G2, H2AX, SUN5, NR4A1, CC2D2B, SURF1, POLR2B, LGALS4, TRMT6, TRIML2, HAUS1, TGIF2, SLC66A1LP, CRCP, GLYR1, NFATC4, TBCB, RPF2, TMEFF2, LPIN1, TACR2,
LIPA, CNNM4, VPS35, HNRNPM, TSPO2, SLC5A4, TRAPPC2L, CCNC, CCR7, TBC1D7, RSPO3, IGFN1, BRAT1, EIF3J, RUNDC1, FXYD7, TMEM171, SEMA3D, TMEM253, ADGRG3, SFN, PDHA1, NLRX1, SPP1, FBXL15,
ADORA3, TPD52L2, DAZAP1, HTR3D, SCN9A, PLBD1, EPM2A, DDB1, TCF23, PER1, SPOCK1, EIF2D, HGSNAT, FGD2, AGO2, PSMB9, IGSF3, SACK1A, COX19, SLC25A48, MRPL50, TBC1D9B, ARF4, PLCXD1, HOGA1,
ZNF24, PAM, MXRA8, ATP8A1, PNRC2, GK5, H3-4, BLCAP, ABHD1, TTF2, C22orf23, HMGB1, SRSF2, TBX20, HLA-C, ENTPD2, NSD1, FNDC4, MRPL4, SLC35F4, PROX2, SNRNP70, DBNDD1, JPH3, TMEM121B,
LY6G6E, TMEM115, SLC8A2, GNAI3, MTFMT, MLYCD, TAMM41, CCN2, MCTP1, TNIP1, KCNIP3, ETFB, SKA2, IGFBP4, CBR1, CCNE2, TMEM187, SLC33A2, ABRAXAS2, NPTX2, PACRGL, KIF3B, CNOT2, INTS12, CMTM8,
ZNF304, LPGAT1, EXT2, ZMYND10, ZNF543, IQCB1, KMT2B, UGP2, RPS19BP1, SLC38A1, DGLUCY, TBC1D20, NTNG1, C5orf24, USE1, USP20, DPYS, SLC39A11, SLC1A2, NEGR1, PSMB5, YIPF7, CAMK1D, USPL1, CYB5R5,
ID2, PIAS2, PSMD3, PCNT, AK5, WEE1, REEP2, TMEM256, CCNO, RPS6KL1, CYP7B1, ACP3, VEGFC, PDP1, PTK2B, GUCY1A1, KEAP1, NME4, NCEH1, CFAP54, ABL2, IGFLR1, PSMD9, ABCA1, RWDD2B,
RIN2, TAB1, ZFP37, NRL, PKD2L2, LRRC3C, TRIM5, GSTK1, POLR3K, GFUS, MIS18BP1, DBNL, LOC730098, CBR4, CPA6, TST, DNAJC5, FAM161B, CDK5RAP3, LEPROT, DNAI2, IDH3B, NCOR2, CCNA2, PRPF18,
FOXN2, ADGRF2P, IGLV5-45, SORD, DNAJC9, DLG4, TMEM247, TBPL1, ADGRB3, DENND2D, CNTLN, ATP6V0C, TRAPPC6A, DLGAP2, ATP6V0E2, RASA4, SRGAP3, SVIL, HABP4, CIT, GNPAT, NPAS3, SAMD11, SWSAP1, LMTK1,
PLA2G12A, RILPL1, TMPO, H4C1, CRTAC1, HPS1, ZNF681, ZBBX, WDR82, ARMC8, GORASP2, LMBR1, GOLGA2, MANSC4, LPXN, TMOD4, MED27, MAGEE1, GRIN3B, GOLGA3, SPATA1, SHISA4, CRYM, AKTIP, LUZP2,
MTA2, RAB40B, RPL29, WAS, VPS26A, KAT6A, NAGPA, DLC1, INHA, NDUFB7, DZIP1, FERMT2, PLA2G4B, RPGRIP1L, PREPL, OTUD4, PTPN13, DMGDH, TCP11L2, KLF4, NTAQ1, RIPK3, PKNOX1, B3GALNT2, INTS6L,
SLC17A8, ATP8B1, CREB1, CIMIP2C, AGR3, KRTCAP2, ACHE, ANKRD6, TTLL4, SYP, SS18L1, UBE2Q1, LRFN3, FNDC8, GDI1, LAPTM4A, SOST, CELF2, SLC28A1, KCTD9, RFX8, ROPN1L, ZFX, MYL12B, SNRPA,
TIA1, NAE1, PPP1R12C, DPH2, CLK4, CYCS, SMYD4, CTCF, PTPRG, CLDN19, PRDM4, SUN1, ADD1, ASB13, INCENP, SCYGR1, ARHGAP26, GSG1L, MMP19, VPS29, NPB, SPMIP10, C2orf69, ATP23, NAA40,
PIAS3, PRSS45P, GATA4, VSTM5, FBXL2, DNER, TIRAP, ALDH9A1, H1-8, COQ5, UTP6, ST13, SLC16A2, ZFY, ELP4, TOX4, PPP1R16A, SLC23A3, NMUR2, MCCC2, MINK1, ANAPC11, WNT3A, SLC25A14, WDR45,
THBD, DNAI1, RBM14, IRF2BP1, NCOA7, RSAD1, ARHGEF17, MAP1B, EXOG, OTUD7B, CRAMP1, WNK4, POFUT1, ST14, ISYNA1, FAM168B, JPH4, MAPK9, ABHD14A, RHOV, DNAJC22, FABP3, NUDT14, NDE1, BRD4,
KLF8, EVI5L, EPHB6, SCARF1, PRORP, SCRN2, GTPBP1, ZNF214, NDUFA3, AZU1, RBL1, ZNF266, THAP2, REDIC1, DTD1, CNOT11, KCNK15, BEX5, NTHL1, RIOX2, METTL25, TRIM21, ZNF106, AARS2, CA4,
CPT1A, SSTR5, CACNG8, CCND1, CERCAM, TNFSF10, EHD2, OR4D11, FSCN3, MAP3K9, TDRD5, SIAH2, NR1I3, THAP5, DYNC1I2, ETV2, PRSS53, ANKRD26, WDR48, KIF23, HEPACAM2, NGRN, SDC4, CSPG5, MORN1,
COL24A1, EIF3A, SUV39H2, PHC1, GART, MBOAT1, TSC2, TCEA1, CYB5D2, EIF2A, AIRE, CORO6, RPS6KC1, CTF1, NOP14, TSC22D4, PMVK, CYBA, PKD2, CTNNAL1, RPL10, DENND10, CWF19L1, TMPRSS9, NUDT6,
C8orf58, SIRT1, AP2S1, GLUD1, TRAF5, DNAJC21, HSPA2, PWWP2B, TMEM82, KCNQ2, FAM187A, TSEN34, FAM171A2, DLL3, STAT4, IL6R, HTD2, ADAMTS5, ZNF891, ITFG1, IL10RA, TUBB, SLBP, PGAP4, NOC2L,
TYRO3, SLMAP, RNF216, PLCB2, CEP164, UGT1A6, TRAJ56, PIM2, KCNJ11, UCN, ADA, ABCD4, CCPG1, CCDC74B, ZSCAN22, C20orf141, PCSK6, GNB5, AHR, CEACAM16, ENPP2, ABHD11, TIMCC, HMCN1, KLHL2,
RNF126, PLEKHD1, EEF1G, PITPNM1, CEP104, HSPG2, CEP76, UBE2E2, TP53, SLC4A8, FADS1, LPCAT3, MED13L, EIF2AK2, SPINT1, FAM110C, HDAC2, CPSF4, SPIN2B, XRCC1, ZNF525, CWC22, GOSR1, TRGV10, PRXL2B,
SLC27A2, SMIM35, UMODL1, FEZF1, SIM2, LTO1, AP3M1, JMJD4, MORF4L2, UEVLD, QSER1, RIPOR3, RAB40C, FLRT2, KRTAP10-3, TMEM128, CLEC19A, NDUFB6, PIGT, CAB39L, SLC25A51, RETREG1, NEBL, SLC7A2, SOBP,
PNO1, MDH2, PIWIL1, B3GNT6, ARHGDIG, TMEM94, COL4A6, DHX29, PLCE1, UBL5, DIS3L2, KIF27, FBXO3, IARS1, GPR4, CFAP221, ADAMTS14, MKNK2, STAR, CMTM2, AQP7, RHOU, PRPF31, TMEM123, MVB12A,
SAT1, GCH1, RPL21, C8G, TREML2, ABCG4, RAB32, PFDN1, ZNF77, SYNE2, CMKLR2, ASTL, VWA5B2, PSMG3, ACSL4, ZMYND8, IL13RA1, CELSR1, PACS2, PCMTD2, ZNF638, UTP23, FLCN, PTRHD1, RNF130,
ULK2, IFI35, CAMK2G, PLD4, ST20, KAT6B, MAN2B2, CD3D, ADAMTS10, SIDT2, ZFP36, KIAA0825, MYH13, HHAT, ZBTB11, BCKDHB, CABP5, ARL4D, EYA1, SERGEF, SPTBN5, HNF4A, PLXNB3, CHURC1, LBR,
FAM133A, PFDN4, PARP3, KCNQ4, GTPBP6, KLK13, FAM13A, C1orf35, SRPK2, NDUFB10, CTU1, NKPD1, CCDC180, SEC14L2, UGGT1, KIAA2013, CRIM1, M6PR, NECTIN3, MDM2, ARRB2, MACROD2, SIM1, CSMD2, FAM53B,
AP1G1, RPL18A, KAT14, PSD2, PARP4, PBRM1, RSPH3, ZNF484, GGNBP2, PFKFB1, CACNG2, ELK3, LHFPL3, MCM2, TGM5, RBM48, COTL1, MEX3D, BMP6, MBNL2, GCC2, CDHR2, RGL1, RBL2, MYZAP,
TIGIT, CD9, SLC36A4, HMX2, CCR4, TMEM106C, MRPL28, GSDMB, ZHX2, MMGT1, LRIG2, LIN7B, HES2, NUDT8, PIN4, RHOBTB3, SLC30A4, IRF5, METTL3, ZNF292, HAS2, SYT13, ARHGEF33, CTNNA2, ANGPTL4,
ADARB1, CEP55, DPY19L2, SDCBP2, UQCRC2, SLC30A2, TMEM221, RNASE7, SMIM10L1, ACTR3, VMAC, GMPR2, GOLM2, RGS13, SPAG17, EHD1, BCAP29, MRPS6, SYNJ1, FAM86B1, CNOT7, MYBL2, CHST2, CHD1, LUZP1,
KRTAP10-7, PIWIL4, ZDHHC21, GAB3, MED12L, CUEDC1, ZNF383, NMT1, RCCD1, MEIOC, DACT3, UCN2, MALL, EIF4G2, ARHGAP6, CDH4, CDK17, ZC2HC1A, MREG, COPZ1, TMEM40, LONRF1, NKAIN1, ABCB6, ADGRL4,
C16orf95, EOLA2, YPEL2, P4HTM, B4GALT2, SMG8, RPS6KA1, CUX2, TFE3, SP100, MOK, EXOSC8, CRIP3, TGS1, ZNF654, KLHL7, UBA5, PLBD2, FRMPD1, PARD3B, ZNF30, NKX2-2, SNRPD3, CORIN, GRPEL1,
GJC2, SETD3, TBX2, QNG1, TAP2, CDH18, S100A2, CCDC102B, EIF2B2, OLFML3, NMRK1, TSC22D2, C18orf21, PCBP2, TNKS, SYT17, MAGI1, EML6, ZSCAN26, WDR83OS, C20orf96, GEMIN6, RIMOC1, ULK3, CLK2,
RAP1GAP, PTP4A3, CDKN1A, CACNA2D4, TBC1D22B, JAKMIP3, KLHL12, SLC60A2, TRIM4, NAA80, KIF26A, USP43, NNAT, EBI3, ALG1, NCSTN, SHOC1, EDEM2, LGMN, MYRIP, PLEKHA7, PLCH2, ZNF233, GLT8D2, ING1,
ADGRG6, REM1, BEND4, ATXN2L, CHM, DNAJC19, KDELR3, VWA5B1, PLA2G12B, KBTBD2, TRAF3IP2, GTF2F1, TOPBP1, SLC26A8, NDN, ZNF282, HASPIN, KPTN, NR0B2, WARS1, SETD7, SUPT4H1, DRD4, DORIP1, NDUFAF6,
UBXN2B, PCDHGB2, POLR2D, C2orf15, ACSL3, DCTN1, APLP1, CCAR1, LGR6, BOP1, COPS2, STAM2, FLNC, GMCL1, INPPL1, TNNC1, HEBP1, QTGAL, FUNDC2, WDR45B, CELSR2, MYRF, ADRA2A, MVD, ARFGEF1,
MXD3, SEMA3C, PPP3CC, ZBTB43, ITGB1BP1, NPRL3, CADM3, PKP1, OGDH, C4orf36, CD302, NGLY1, FOLR3, TEX9, CLVS1, APEX1, CDK16, LYPD5, TMEM14B, KNDC1, C1D, ZNF148, ZKSCAN4, KCNAB2, RECQL5,
PAIP1, RUBCN, KRABD2, WDHD1, CPA5, DCLRE1C, HBQ1, TRAF6, RAI2, UBFD1, VCPKMT, OR7A5, BORA, PLSCR3, CHMP4A, PPP2R3C, TEX54, MS4A1, SNX29, CDC16, NDUFB5, RBBP8NL, IRS2, NEURL4, RFC3,
NPC1, SIRT5, MLH1, DEXI, CARMIL3, ATG2B, LDLRAD3, CMTM6, OTOP2, BAALC, XPOT, SLC32A1, ZNF852, FZD6, CA8, PACRG, GUCY2D, ZFYVE26, GABARAPL1, VMP1, ATP6V1G1, CIMAP3, HTR2A, ABRACL, SPATC1L,
RBM38, TGFB2, BMS1, IGF2BP1, CRHR1, CFAP210, PRRT1, MFN2, PLEKHF1, ELOVL2, PEX7, DDX11, LMBRD1, SGPL1, ATP6V1D, HOXD8, TCTN1, NUP85, POLE4, HIF1A, PRKG1, ZNF547, NHSL1, PEX26, SMC4,
IGLV3-32, CAMTA1, STUB1, TPBGL, GPR132, ENO1, UBB, PCSK1N, TMEM178B, MPHOSPH9, MIEF2, SLC19A1, BORCS8, PABPC1, MAGT1, NDUFA2, TPM2, HAND1, GLT8D1, MAT2B, HSD17B11, ABHD15, SPAG1, ITCH, B3GALNT1,
PLAGL1, ENTPD4, SAXO4, KRT17, RAD51AP2, HNRNPK, SPPL2B, FTL, S100Z, SLC25A16, AEBP2, TBC1D4, TMEM45A, ADGRL1, FAM204A, ERV3-1, C6orf52, ASXL3, NOG, UNC13A, DCLK1, SARM1, CCDC138, CEP128, EIF2AK3,
TRMT2B, VWDE, TNS3, EID3, MIPOL1, TAF13, YWHAH, LAPTM5, KIAA0753, ARAP3, PCNX2, TTC34, CAPZA2, EML2, SACK1E, CLCA1, USP44, TXNDC5, POPDC1, ATXN10, BLOC1S6, ZNF132, RPS18, HOXD13, OCC1,
DDX19B, CPNE7, ZNF784, PRKAR2B, NDOR1, NIPAL3, OMA1, FBXO43, SLC47A2, GPX2, PTGR2, WDR31, LSM14A, CCDC92, F3, GBGT1, DNAJC1, GREM1, TRIM8, CDK10, METTL13, ATP1A4, CD300LF, SLC6A17, SUMO2,
ELL, PLAU, ARL8B, PREX1, MEAF6, SP4, GPHRB, ELMOD3, LGI2, IFT43, FURIN, PPP6R2, ZNF839, ERG28, NCAM1, EHBP1L1, CD276, CNPY3, NUDT19, P2RX2, AS3MT, ZMYM2, SLC9D1, ACSS3, HEBP2,
CHADL, FAM20C, SHANK1, ARL6IP4, CCHCR1, SLFN12L, RABL3, ARMC7, CCDC149, DESI2, PCDHGA3, LRRC10B, DIP2C-AS1, SARDH, ROBO2, URM1, NUTF2, TBX6, NDUFAF7, C11orf71, C6orf132, FBXO30, CCL18, TTC39B, INSR,
ARHGEF12, CHTF8, DNAJC28, LTB4R2, ZNF23, SIX5, GALNT5, HELZ2, SMAP1, SPDYA, IDUA, SEPTIN6, PUF60, RBPMS2, HNRNPAB, STC1, COX18, IFT81, ADD3, CLOCK, HSF4, FAM110B, ZNF592, PLD5, PDE4C,
MTX3, GSN, ERG, MAPKAP1, SLC25A27, ATP6V0A1, CERS6, TPSB2, SPECC1, CPA1, POLR3B, TWF1, UST, NDUFS7, RPL36A, ARHGAP18, LSM12, HOXC9, NECAB1, AHNAK, ABHD13, MRPL57, SLC25A20, KRTDAP, RRAS,
PRSS48, MED28, CCDC50, HSPB2-C11orf52, PTK7, AMIGO2, ITGB3BP, MAP3K7, TBCCD1, CSF1R, EREG, NSDHL, SELENOS, AMBP, FAM234B, KCNN3, GDPD1, LOXL4, AK7, LIMCH1, NEUROD4, NCALD, MLF2, ST7, CYP2R1,
SLC25A24, SYPL1, ACSF2, STXBP2, DNTT, LTV1, SLC14A2, DENND2C, EPS15L1, PIP4P1, PITX3, GAPVD1, TSG101, DRC5, OXSM, BMP1, FCRL6, HIVEP1, FAM219A, PRR16, RNF144A, MIOX, SYN1, KLHL17, TNFRSF10D,
MYLK, FOXO1, AP4S1, MECR, ANAPC2, ALAD, CSNK1G2, CEP126, ITPKC, CRB2, NRBF2, ALOX15, APBB3, DEDD, KLK10, NBPF9, COMMD6, TBX5, MPI, MRPS5, ZNF143, TCN2, FPGS, SPPL3, HS6ST3,
C1QC, SYNGR4, ADGRD2, SNX6, KHNYN, FOXA1, SEMA4D, BST2, TRIM41, AXIN2, RPS2, TRAF3IP3, H1-2, DNASE1L3, ADAM23, ABCC8, PSMC6, ST6GAL1, LRIG1, ZNF221, MYBPHL, GSTZ1, HPCAL4, THOC5, ZNF268,
YWHAG, PLEKHM3, ATPSCKMT, MTARC1, ZNF697, NCK1, CMTM5, TRPS1, DLK2, DPF2, ZSCAN5A, MB21D2, ZNF443, MSLN, LDHB, TPO, POU6F1, MMP1, MYCBP2, FGFR1OP2, CCDC63, SH2D3A, CSRP2, COMMD7, TOE1,
CCDC167, POLR2G, SV2A, MRPL16, ANKRD36, RNASEK, TCAP, EXOC8, RAB1A, RUNDC3B, MXI1, MAP7, RBP5, GET3, AGK, EVA1C, DDC, IVD, ST6GAL2, NKAIN4, RNASEK-C17orf49, HPCA, NTN1, NEK1, SPG11,
PTN, CUL1, SEMA6B, FOXB1, RFT1, HDLBP, IGBP1, PELI1, NEFH, TRIM23, EEF1AKMT4-ECE2, DNAAF1, ATP5PF, RPL36A-HNRNPH2, HTRA3, CIMIP2B, C7, SNRK, GADD45GIP1, TAF1C, IREB2, NPW, FBXW11, PLK1, VAMP7,
FGF21, ALDH16A1, KLHL25, ITSN2, RGL2, OSBP, TRIM68, TIMELESS, MRPL36, KIRREL2, ELANE, STKLD1, SUCNR1, SLC16A3, VWA8, AK3, DGKZ, CD164, PROSER3, RGS9, UBE2D1, CAPG, EPOR, ETV3, RPL5,
PUS3, LMCD1, H2AC21, GBX2, COL4A4, ERCC4, DUSP10, CCL4, ILKAP, ZNF862, TMEM52B, UCK1, IL17RC, ATP9A, PAK4, RAX, TLE6, BBC3, SPEF2, USP33, DIS3, POLR1C, HNF4G, DDB2, DCAF17,
CCDC159, PI4KA, TSLIG3B, VWA2, EIF2AK4, SELENOT, COG3, METAP1, HLTF, JAKMIP2, ZDHHC11, EDF1, CTBP2, ERICH6, SEC24B, EPHA10, NKRF, TMF1, CHCHD3, EFNB1, EFHD1, NAXE, OAF, CPB1, RHBDF1,
C14orf93, PLVAP, TMEM205, PTCD2, TBC1D26, AMER3, ZNF721, NTMT1, KPNA4, OBSL1, HSPE1-MOB4, PCSK9, PRR11, ZNF254, SH3BP5L, RHEB, IFT54, UBTD1, TMC1, SGSM3, SLC25A45, ZNF473, TAGLN2, AQP10, ERICH5,
CPEB4, CACNB1, ZNF665, TJP3, CCDC183, FRY, RAB9B, TRPC4AP, H3C1, TRMT10C, TAGLN, C1orf116, NRCAM, CADM1, TGM2, ATG4B, MPZ, DYNLRB1, CUL7, SFI1, NRXN1, AURKAIP1, IFNGR2, ACSS1, TMTC2,
DEF6, CYYR1, VPS4B, HSP90AB1, ASPH, SLC38A10, SFXN4, PRKAR1B, APC2, FBLIM1, QSOX2, WNT7A, VPS8, CREBRF, MTMR9, SCAMP3, PHKA1, SLC16A9, PRKCH, STK40, CHD4, C5orf15, KIFAP3, AFTPH, SPATA6,
GALNT8, SMARCE1, CFAP58, CCDC187, DGAT1, NDRG4, DAGLA, PEX13, FASTKD5, C11orf24, CYP27B1, PTPN22, OAS3, NOP56, CYB5A, PRDX1, RPS27L, RPL35, P4HA1, SRCIN1, NR4A2, HK1, DYRK1A, LRP12, ARHGEF26,
ADAMTS4, CPAP, TMEM220, SNRPB, SYMPK, PRXL2A, MYO1A, NRG2, LRRC23, BNIPL, CSNK1D, NPR1, MAPK7, USP7, CCDC150, GOLIM4, CIB1, ORAI1, USP45, PADI4, COQ9, ITGB1BP2, SLC34A2, SEMA4B, FNBP4,
TNFRSF9, C11orf65, RBM28, PLEKHG3, PGM2, SELP, MIXL1, CTAGE1, U2AF1L4, NFE2L2, NKX2-8, CFAP300, PDCD10, TUFM, NIM1K, SEC14L4, KANTR, VWA5A, EEIG1, ACBD4, TCF19, RMI1, POMGNT2, KTN1, BOLL,
BRSK2, RTL5, ABCD1, YPEL5, XKR6, GID8, PEX11B, SLC29A3, HFM1, STAT6, SNAI2, MED7, PECR, DNAJC6, TEC, SLC27A3, AGPAT5, MGMT, PLEKHA2, AFG1L, ARSA, IGLV3-27, LOC645967, PAIP2B, SH3BGR,
MPHOSPH8, HSPE1, RASAL2, FIBCD1, RBM41, SCAND1, LDLR, SNX3, MTDH, SMIM7, CACNA1S, CSTF2, AKAP3, RWDD1, DDX60, GPAA1, DMWD, POMT1, COPS5, EMILIN1, CHD1L, ANKRD24, YIPF1, DYRK4, TRBJ1-2,
CENPQ, SPAG16, AQP5, PRDX2, OSBP2, SEPSECS, ZNF71, BRCA2, HAPLN2, SDR42E2, ACAP1, PKP4, ATP6V0E1, GFOD1, ESD, HAPSTR1, CLIC4, GEMIN5, HFE, SEMA6D, TLE2, CDC26, GAB2, TXLNG, CDC20,
RPAP3, UNC5C, SERTAD2, FRMD5, ZNF140, TRAJ57, CBLN3, MATN2, C2orf42, PROB1, EFEMP1, EBPL, SERPINH1, SFTPC, VN1R1, MALT1, MYADM, SFPQ, PCDHGA11, WASHC2A, KIAA1958, BUB1B, GNPTG, EWSR1, ARHGEF28,
RNF20, RTBDN, PSMA2, TOX3, SLC4A3, BGN, TNFAIP8, ENOX2, MACF1, GPRASP1, LURAP1, MRPL20, RRBP1, FLOT1, TRAJ30, GFAP, TMEM163, DYM, NOTCH2NLA, COPRS, RAI14, VTCN1, PRR12, HEATR6, LRRC41,
AP5Z1, RBMXL1, ZNF419, RPL27, TRNT1, CYP11A1, KYAT3, FGFBP3, PCSK2, LMO3, PCBD1, XRCC2, C1QTNF1, APOLD1, SNCG, MAP1LC3B2, DHRS12, RNF139, VPS37C, RCN2, SLC18A1, LSM10, ZNF860, LMF2, CAVIN1,
EMC4, GPLD1, CDK19, MPP2, BBS12, ANTXR2, ARRDC4, AFMID, CPS1, PEX10, SKIC8, ABCF2, ZNF300, POT1, MRPL11, SIRAL1, DAG1, GGCT, DNAAF8, FAAP24, RBM39, KDM8, CEND1, ETS1, HNRNPD,
PIGM, RABEPK, ZAR1L, FBXL18, KDM4C, FUNDC1, SMG1, SLC22A24, PRLR, DNAJB13, PDGFRB, ATP4A, ZMYM6, LCK, H2AC20, PLEKHG5, EIF4E1B, BTK, CCT4, HLA-DMB, HERPUD2, ASH1L, GPR12, SSX2IP, FERRY3,
HAS1, ERGIC3, RHOB, HECTD2, VDR, SPATA7, ZNF410, PORCN, GPR119, ZNF316, SRRM1, C15orf61, MAP2K7, SCML2, ENPP4, HINFP, LYPLA1, LRP6, PLCB3, IFNGR1, YY1AP1, LSM7, HSD17B14, COX7A2, RPS14,
CAP2, ARID1B, MEIS3, H2BC12, SETD1B, TRIB3, GFOD2, GDF5, FDPS, PLAAT3, ACYP1, SFR1, INSRR, CAMTA2, LMNA, KIAA1143, TEX22, TUBB4A, TNKS2, PGD, DCUN1D3, FAM228B, PPOX, OCLN, USP11,
POPDC2, DIPK1C, RGS12, KCNA1, IPO5, RANBP10, B3GAT3, GUF1, FCHO1, FGF19, ZNF358, TRAC, EPN3, KBTBD3, MYC, RPL22, GAS1, SHC4, C9orf152, PARD6A, PIEZO1, PCNA, FGF2, P2RY1, COX10,
FERMT3, IQCE, OSTM1, SLC25A4, HDGFL2, TNFRSF10C, VPS54, ABHD4, GNG12, CCDC192, CXCR6, IQSEC1, SBDS, LDHAL6B, CYP26C1, BNIP1, GRWD1, AKIP1, GFPT2, WASF3, IST1, CAVIN3, MBOAT2, COX17, AAAS,
ZBTB22, FSCN2, MAPK1, RAPGEF6, SLC18B1, HROB, MTHFD1, DMRTA2, QRICH1, ATP2A1, RALB, ZNF319, TTC16, RBBP8, PDZD8, BCAM, EMB, NEK11, EVC2, SCYL1, SRSF10, C9orf85, PNMA8A, SCO2, EFEMP2,
ATF2, SPINT2, ALKAL2, MFAP2, DDX47, TIMP2, TSTD2, CPN1, FNDC3A, LIN54, TLE3, TMEM263, ZNF837, STX10, TBC1D10A, ITPR1, CDK14, CCDC102A, WNT3, RORB, CALHM2, PARP12, TNFSF13, CCNJL, CALHM1,
TRAPPC5, ZC3H7A, CASTOR3P, C2orf92, SIN3A, SEC22A, IRAK1, ARHGEF39, CPVL, DLEU1, NIF3L1, MFRP, TBL3, UFL1, ACTR3B, ZBTB45, CCDC89, ADCY2, CCNG1, FBXL4, RPS15, SERPINA3, ZMYND15, BACE1, ITGA6,
BCAR1, SYBU, PPP1R26, ITGB4, ATG5, PDPK1, ZGRF1, AMBRA1, GTF2F2, ZNF180, RNF2, POLA1, CANX, TMEFF1, LRTOMT, MDK, MRPL55, EDC4, GPR155, GNG8, CRLS1, TOR1B, AGPAT1, AKAP11, TRABD,
KBTBD12, EXTL1, MYOF, SHROOM1, ZBTB47, ETNPPL, DLGAP3, LANCL2, SLIT1, SLC25A11, TTLL3, ACAD10, BMP2K, CNGA4, MOBP, ORMDL1, ZC3H8, FAAH, TLN2, UBQLN1, MARCHF10, TMEM63B, KRT3, C19orf25, ATAD5,
LARP4, TMEM204, DNAJC17, ZNF14, CADPS2, NUFIP1, SCAF11, RNF170, MCMBP, ARHGEF3, TLX3, CCL15-CCL14, STMN3, TRIP13, PIERCE1, GATC, NELFA, ZNF558, CCDC126, DUS1L, VDAC1, PTPN21, CNTN2, KRTAP19-4, PRTFDC1,
MVP, HESX1, AMIGO1, MDH1, LSM11, TTC13, MTMR2, PLEK, TRIQK, SHQ1, ABLIM3, PHYHIP, SLC25A10, ADSS1, ZNF75A, AGBL5, FAM89A, OAZ2, MYH7, CCDC127, RNASEH2A, CSAG1, CHMP4C, AP5B1, ZNF765,
VPS41, VRK1, TRAJ45, CIART, HSD17B12, TSPAN16, ADRA1A, FAM131A, STOM, EPHA6, RPL3, CRLF3, PLA2R1, NUP210L, TRIM11, SETDB1, PHKG1, ZBTB34, USP47, ALG3, ZNF823, CAPN15, POM121C, CASTOR2, PKIG,
FGA, IGF2BP3, TMT1B, RBM26, HAPLN1, USF2, ITGA5, PNPLA7, CHST13, UCP3, WASF2, SLCO1B3, SAPCD1, LRRC45, CAPS, ANKRD23, MIR1915HG, TMEM255B, GPCPD1, BAD, HPN, NAAA, FUOM, HNRNPA1, UGGT2,
LZIC, ZNF629, C19orf38, SLC5A2, MN1, C8orf33, LIMA1, TGOLN2, GABRB3, ERVFRD-1, CXCL1, IMPA2, POLR2J, FAM151B, CAPN2, TRIM69, EID2B, SMPD3, MSI1, CATSPERG, SELENON, SBNO2, CLN5, GRP, ALDH6A1,
IL21R, FRAS1, EMP2, PSENEN, S100A10, TMEM176A, RXRB, PSRC1, SPIB, AIF1, EXPH5, CTSV, SNX33, MPLKIP, UBE3C, TMEM59L, USO1, ANXA9, HEATR5A, GRIN2C, APOA2, PLEKHG6, CYB5D1, SALL2, ADGB
